NF-kappaB binding
Mus musculus, Gene Ontology annotations

Binding to NF-kappaB, a transcription factor for eukaryotic RNA polymerase II promoters.

Identifier: GO:0051059
Parent terms: is a RNA polymerase II-specific DNA-binding transcription factor binding
Aspect: molecular function
Evidence codes: IBA biological aspect of ancestor; IDA direct assay; IEA electronic annotation; IPI physical interaction; ISO sequence orthology; ISS sequence or structural similarity

Genes annotated directly (17):
- Akap8 (A kinase anchor protein 8): enables, IDA PMID:19531803
- Ankrd42 (ankyrin repeat domain 42): enables, IPI with Nfkb1 (has input Nfkb1) PMID:20547855; IBA
- Bcl10 (B cell leukemia/lymphoma 10): enables, ISS; IBA; IEA; ISO
- Cdkn2a (cyclin dependent kinase inhibitor 2A): enables, ISO; IEA
- Commd6 (COMM domain containing 6): enables, ISO; IBA
- Commd7 (COMM domain containing 7): enables, IBA; IEA; ISO
- Commd8 (COMM domain containing 8): enables, IBA
- Ep300 (E1A binding protein p300): enables, ISO; IEA
- Faf1 (Fas-associated factor 1): enables, IBA; IEA; ISO
- Hif1an (hypoxia-inducible factor 1, alpha subunit inhibitor): enables, ISS; IEA; ISO
- Mtdh (metadherin): enables, ISS; IBA; IEA; ISO
- Nfkbia (nuclear factor of kappa light polypeptide gene enhancer in B cells inhibitor, alpha): enables, ISO; ISS; IBA; IEA
- Nfkbid (nuclear factor of kappa light polypeptide gene enhancer in B cells inhibitor, delta): enables, IPI with Nfkb1 (occurs in thymocyte; has input Nfkb1) PMID:11931770
- Notch2 (notch 2): enables, IPI with Rela PMID:18710934
- Npm1 (nucleophosmin 1): enables, ISS; IEA; ISO
- Ppard (peroxisome proliferator activator receptor delta): enables, ISO; IEA
- Rnf25 (ring finger protein 25): enables, ISS; IEA; ISO

Genes annotated directly: enables, IEA; ISO (9):
Gsk3b, Hdac1, Psma6, Setd6, Hdac3, Rela, Anxa4, Cdk5rap3, Pdcd11

Genes annotated directly: enables, ISO (10):
Apex1, Brms1, Cdkn2b, Cpne1, Dnaja3, Hdac2, Hspa1a, Hspa1b, Taf4b, Trp53bp2
